# Drebrin family (DBN)

Organism: Homo sapiens
Source: HGNC gene groups

Drebrin and drebrin like (often called actin-binding protein 1, ABP1) encode multidomain proteins that includes an actin-depolymerising factor homology (ADF-H) domain in their N-terminus. They interact with actin filaments and regulate the activities of other proteins during various actin-dependent processes. References: PMID:21850706.

Members (2):
- DBNL (drebrin like)
- DBN1 (drebrin 1)

Identifier: HGNC group 3715
Parent terms: subgroup of Actin-depolymerising factor homology domain containing
